# positive regulation of endothelial tube morphogenesis

Organism: Homo sapiens
Source: Gene Ontology annotations
Aspect: biological process
Evidence codes: IEA electronic annotation; IMP mutant phenotype

Any process that activates or increases the frequency, rate or extent of endothelial tube morphogenesis.

Genes annotated directly (2):
- ITGAX (integrin subunit alpha X): involved in, IMP (occurs in endothelial cell of umbilical vein) PMID:30873824
- LCN2 (lipocalin 2): involved in, IEA

Identifier: GO:1905956
Synonyms: up regulation of endothelial tube morphogenesis; up-regulation of endothelial tube morphogenesis; upregulation of endothelial tube morphogenesis
Parent terms: is a positive regulation of multicellular organismal process; is a regulation of endothelial tube morphogenesis; is a positive regulation of morphogenesis of an epithelium
Regulates: positively regulates endothelial tube morphogenesis
